Relations of Homo sapiens WAPL in curated interaction databases, through Pathway Commons

WAPL interacts with ADAR (BioGRID) [PMID 31010829]; ADARB1 (BioGRID) [PMID 32433965]; APEX1 (BioGRID) [PMID 34079125]; AR (BioGRID) [PMID 33640491]; ARAP1 (BioGRID) [PMID 21275903]; ATG2A (IntAct/BioGRID) [PMID 26496610]; ATG4C (BioGRID) [PMID 33961781]; AURKA (IntAct/BioGRID) [PMID 26186194, 28514442, 32989298, 33961781]; BIRC3 (BioGRID) [PMID 30948266]; BRCA1 (BioGRID) [PMID 25184681]; BRD4 (BioGRID) [PMID 32416067]; BRPF3 (BioGRID) [PMID 31753913]; BTG3 (IntAct) [PMID 35914814]; BTNL9 (BioGRID) [PMID 33961781]; C10orf88 (BioGRID) [PMID 33961781]; C9orf78 (BioGRID) [PMID 35241646]; CAMSAP3 (BioGRID) [PMID 31010829]; CBX3 (BioGRID) [PMID 34079125]; CCL26 (BioGRID) [PMID 33961781]; CCNF (BioGRID) [PMID 33729478, 36114006]; CDCA5 (IntAct/DIP/BioGRID) [PMID 23242214, 23901111, 26496610, 31010829]; CDK7 (IntAct) [PMID 29568061]; CDK8 (IntAct/BioGRID) [PMID 29568061]; CDKN2AIP (BioGRID) [PMID 33961781]; CHAF1B (BioGRID) [PMID 33961781].
WAPL interacts with CKAP5 (BioGRID) [PMID 31010829]; CMKLR1 (BioGRID) [PMID 33961781]; COMTD1 (IntAct/BioGRID) [PMID 26186194, 28514442, 33961781]; CUL3 (BioGRID) [PMID 35563538]; DCD (BioGRID) [PMID 31010829]; DDX47 (BioGRID) [PMID 31010829]; DEF6 (BioGRID) [PMID 31010829]; DEFA5 (IntAct/BioGRID) [PMID 28514442, 33961781]; DEFB136 (BioGRID) [PMID 33961781]; DNAJC10 (IntAct/BioGRID) [PMID 28514442, 31010829, 33961781]; DOT1L (BioGRID) [PMID 35850772]; DSP (BioGRID) [PMID 31010829]; DYNLT1 (BioGRID) [PMID 26638075]; EEF1A1 (BioGRID) [PMID 31010829]; EFTUD2 (BioGRID) [PMID 31010829]; EGLN3 (IntAct/BioGRID) [PMID 26972000]; ELAVL1 (BioGRID) [PMID 19322201]; EPB41L4B (IntAct/BioGRID) [PMID 26496610]; ESR2 (BioGRID) [PMID 29509190]; FHL2 (BioGRID) [PMID 33961781]; FHL3 (BioGRID) [PMID 33961781]; FLG2 (BioGRID) [PMID 31010829]; FLII (BioGRID) [PMID 33961781]; FLNA (BioGRID) [PMID 31010829]; FOXB1 (IntAct/BioGRID) [PMID 25609649].
WAPL interacts with FOXH1 (IntAct/BioGRID) [PMID 25609649]; FOXI2 (IntAct/BioGRID) [PMID 25609649]; GCN1 (BioGRID) [PMID 31010829]; GPR17 (BioGRID) [PMID 33961781]; GREM2 (BioGRID) [PMID 33961781]; GTF2I (BioGRID) [PMID 31010829]; GTF3C3 (BioGRID) [PMID 31010829]; H2BC10 (BioGRID) [PMID 34079125]; H2BC3 (BioGRID) [PMID 27248496]; H2BC4 (BioGRID) [PMID 34079125]; H2BC6 (BioGRID) [PMID 34079125]; H2BC7 (BioGRID) [PMID 34079125]; H2BC8 (BioGRID) [PMID 34079125]; H3-3A (BioGRID) [PMID 36089195]; H3-3B (BioGRID) [PMID 36089195]; H3C1 (IntAct/BioGRID) [PMID 29568061, 36089195]; H3C10 (IntAct/BioGRID) [PMID 29568061, 36089195]; H3C11 (IntAct/BioGRID) [PMID 29568061, 36089195]; H3C12 (IntAct/BioGRID) [PMID 29568061, 36089195]; H3C2 (IntAct/BioGRID) [PMID 29568061, 36089195]; H3C3 (IntAct/BioGRID) [PMID 29568061, 36089195]; H3C4 (IntAct/BioGRID) [PMID 29568061, 36089195]; H3C6 (IntAct/BioGRID) [PMID 29568061, 36089195]; H3C7 (IntAct/BioGRID) [PMID 29568061, 36089195]; H3C8 (IntAct/BioGRID) [PMID 29568061, 36089195].
WAPL interacts with HNRNPH1 (BioGRID) [PMID 31010829]; HSPA5 (BioGRID) [PMID 31010829]; HSPA8 (BioGRID) [PMID 31010829]; IMMP2L (IntAct/BioGRID) [PMID 31617661]; KDF1 (BioGRID) [PMID 32239614]; KHSRP (BioGRID) [PMID 31010829]; KSR2 (IntAct/BioGRID) [PMID 32707033]; LMBR1L (BioGRID) [PMID 31073040]; LMNA (BioGRID) [PMID 31010829]; LRPPRC (BioGRID) [PMID 31010829, 35831314]; LSMEM2 (BioGRID) [PMID 31010829]; MAPK6 (IntAct/BioGRID) [PMID 26972000]; MATR3 (BioGRID) [PMID 31010829]; MAU2 (BioGRID) [PMID 31010829]; MGA (BioGRID) [PMID 31010829]; MIR9-1HG (BioGRID) [PMID 33961781]; MISP (BioGRID) [PMID 31010829]; MLNR (BioGRID) [PMID 33961781]; MTNR1A (IntAct/BioGRID) [PMID 26514267]; MYC (BioGRID) [PMID 29467282, 36424410]; NAA40 (BioGRID) [PMID 33916271]; NDUFA8 (IntAct/BioGRID) [PMID 26186194, 28514442, 33961781]; NIPBL (BioGRID) [PMID 31010829]; NR2C2 (BioGRID) [PMID 30463901]; NSF (BioGRID) [PMID 31010829].
WAPL interacts with NSMCE2 (BioGRID) [PMID 22751501]; NTRK1 (BioGRID) [PMID 25921289]; OTUD4 (BioGRID) [PMID 31010829]; PDS5A (IntAct/DIP/BioGRID) [PMID 17112726, 17113138, 20360068, 21111234, 23242214, 26496610 and 1 more]; PDS5B (IntAct/DIP/BioGRID) [PMID 17112726, 17113138, 20360068, 23242214, 26496610, 31010829]; PFDN2 (IntAct/BioGRID) [PMID 28514442, 33961781]; PFKFB3 (BioGRID) [PMID 31010829]; PFKP (BioGRID) [PMID 31010829]; PKP3 (BioGRID) [PMID 31010829]; PLEKHA4 (BioGRID) [PMID 31091453]; PLK1 (BioGRID) [PMID 25659891]; PRMT5 (BioGRID) [PMID 31010829]; PRPF31 (BioGRID) [PMID 31010829]; PRSS21 (BioGRID) [PMID 33961781]; PSD3 (BioGRID) [PMID 31010829]; PTS (BioGRID) [PMID 33961781]; PWP2 (BioGRID) [PMID 31010829]; RAD21 (IntAct/DIP/BioGRID) [PMID 17112726, 17113138, 20360068, 22145905, 23242214, 25173175 and 5 more]; RBM10 (BioGRID) [PMID 31010829]; RBM15 (BioGRID) [PMID 31010829]; RPA1 (BioGRID) [PMID 24332808]; RPA2 (BioGRID) [PMID 24332808]; RPA3 (BioGRID) [PMID 24332808]; RPL10 (IntAct/BioGRID) [PMID 26496610]; RPL11 (BioGRID) [PMID 31010829].
WAPL interacts with RUVBL2 (BioGRID) [PMID 28561026]; SCCPDH (IntAct/BioGRID) [PMID 26186194, 28514442, 33961781]; SEMA4C (BioGRID) [PMID 33961781]; SF3B1 (BioGRID) [PMID 31010829]; SF3B3 (BioGRID) [PMID 31010829]; SFPQ (BioGRID) [PMID 31010829]; SGO1 (IntAct/DIP/BioGRID) [PMID 23242214]; SIRT6 (BioGRID) [PMID 24169447, 34244565]; SLAIN2 (BioGRID) [PMID 31010829]; SLCO1B1 (IntAct/BioGRID) [PMID 28514442, 33961781]; SMC1A (IntAct/DIP/BioGRID) [PMID 17112726, 17113138, 20360068, 23242214, 26496610, 31010829 and 1 more]; SMC3 (IntAct/BioGRID) [PMID 17112726, 17113138, 17349791, 20360068, 21111234, 26496610 and 1 more]; SNRNP200 (BioGRID) [PMID 31010829]; SNW1 (IntAct/BioGRID) [PMID 20467437]; SNX27 (BioGRID) [PMID 34315543]; SPANXN4 (BioGRID) [PMID 33961781]; SRRM1 (BioGRID) [PMID 16159877]; ST6GAL1 (IntAct/BioGRID) [PMID 28514442, 33961781]; STAG1 (IntAct/BioGRID) [PMID 17112726, 17113138, 20360068, 26496610, 29867216, 31010829]; STAG2 (IntAct/DIP/BioGRID) [PMID 17112726, 17113138, 20360068, 25173175, 26496610, 29263825 and 3 more]; STAG3 (BioGRID) [PMID 31010829]; STAU1 (BioGRID) [PMID 30948266]; SUMO2 (BioGRID) [PMID 32786267]; TCTE1 (IntAct) [PMID 26638075]; TERF2IP (BioGRID) [PMID 34079125].
WAPL interacts with TIPARP (BioGRID) [PMID 35439318]; TMPO (BioGRID) [PMID 31010829]; TRIM66 (BioGRID) [PMID 31753913]; TRIM67 (BioGRID) [PMID 36215168]; TTC3 (IntAct/BioGRID) [PMID 26496610]; TUBA1B (BioGRID) [PMID 31010829]; TUBA1C (BioGRID) [PMID 31010829]; TULP3 (IntAct/BioGRID) [PMID 28514442, 33961781]; UBC (BioGRID) [PMID 31010829]; UPF3A (IntAct/BioGRID) [PMID 26496610]; USP10 (BioGRID) [PMID 22939629]; USP13 (BioGRID) [PMID 31010829, 33334891]; USP15 (BioGRID) [PMID 22939629]; USP37 (BioGRID) [PMID 26299517]; VCP (BioGRID) [PMID 23383273]; VPS16 (BioGRID) [PMID 22939629]; WDR48 (BioGRID) [PMID 31010829]; WRAP53 (BioGRID) [PMID 22939629]; XRCC6 (IntAct/BioGRID) [PMID 30021884, 30585729]; XRN1 (BIND/IntAct/BioGRID) [PMID 15231747]; ZNF512B (BioGRID) [PMID 33961781]; ZRANB1 (BioGRID) [PMID 33853758, 35944360]; ZSWIM9 (IntAct/BioGRID) [PMID 26496610].